# OTX1 (orthodenticle homeobox 1)

Organism: Homo sapiens
Source: ChEA3 tissue library, pancreas
Content: genes co-expressed with the factor in samples of this tissue

Co-expressed genes (300):
NLE1 MTHFD1 MCIDAS CAD ERCC2 ADAM11 CDC25B DLX4 RUVBL2 CIT PLK1 CDT1 LMNB2 NCAPD2 SIX4 MCM2 FASTKD4 EPOP AHCY ENTREP3 HROB SIX1 PFAS MYBL2 DNAAF5
RFWD3 TSSK5P NCAPH ESPL1 KIF18B FOXM1 KIFC1 NSD2 UHRF1 DTL SHCBP1 GART MCM4 HASPIN PHF19 OSR2 ACOT7 MYC CCNF CDCA7L ZIC5 E2F8 PRR11 CDCA4 FAM86JP
ERFE KIF2C INCENP TRIP13 CHEK2 TEAD4 TP53 TROAP NUP93 PRMT5 KIF22 TOMM40 DLX1 CDCA7 WDR62 TK1 ADISSP EME1 TCOF1 MCM7 RAD54L GTSE1 MCM5 CDC25A HDGF
NCAPD3 EFTUD2 POLR1A ANAPC1 FAM86C1P XPO5 ATIC BCL2L12 ECT2 RUMY3 COL6A4P1 RAET1K TICRR LBX2 FANCG CDC45 CDC20 GINS1 FAM86C2P ALDH4A1 POLE COLGALT1 CGREF1 KIF24 CSPG5
UBQLN4P1 IPO4 MCM10 SIGMAR1 GRWD1 TACC3 DBF4B DHFR NOB1 CHEK1 DDX12P FAM53A KIF20A HNRNPLP2 ZIC2 NCAPG LRRC8E SMC4 TYSND1 SHMT1 ORC1 UCK2 CCNA2 E2F1 MYBBP1A
NCAPG2 SF3B3 TRAP1 PLK4 ENTR1 P2RX5 TRIM65 GNL3LP1 RAD51 FANCE SHC1 CCNE1 PKN3 UBQLN4 RACGAP1 NAT10 POC1A VARS1 TRAIP RGS9BP DIAPH3 IL9RP3 ASIC1 WDHD1 WDR4
POLQ MTBP MCM8 DLK2 TFAP2A ZC3H18 MCM6 LIG1 NUP155 SMARCD2 LMNB1 CDCA5 TUFM SPC24 DNMT1 TUBG1 SUV39H1 ARMC6 SAE1 CHAF1A RACK1 HYAL3 FANCA AURKA PSRC1
ATAD2 NT5E TEDC2 NACC1 DARS2 C1QL4 CKAP2L SPAG5 CYB5B KNTC1 GEMIN4 POLD2 NDC80 SLC5A6 KCNJ12 MRPL4 DLX2 KIF18A NEMP1 ZNF488 PAICS URB1 PPP2R5D ASPM CENPO
NDC1 ISM2 NEMP2 TOP2A DSCC1 BCAR3 RUMY1 SDHA BTN2A3P QPCTL MCTS2 PHB2 KIF11 AURKB C19orf48P CKAP5 TCF19 AUNIP CDC6 SMYD5 BUB1B CEP72 TYMS KIF23 RNASEH2A
POLA2 DAMA-236L13.20 ANKRD27 KIF14 CDCA2 TPD52L2 CENPI LETM1 ULBP3 EXO1 NUP188 BUB1 DCAF4 NUP85 KAZALD1 OPRL1 RRP1B DLGAP5 CABLES2 CHAF1B CENPM STIL CDCA8 CBY2 GEN1
NUSAP1 PPM1G NUP210 ISL2 TEX19 MCM3 THOP1 SMIM45 KRT8P14 NOP2 PRRT4 SLC30A3 ZP3 ZNF217 CKAP2 CCNO HJURP ABC13-48559800H2.1 DHX37 RASGEF1C GPSM2 FTSJ1 ANLN TMEM185B PRKDC
UBE2C RP11-312J18.5 PHLDA1 MELK RP11-551L14.8 PA2G4 LAS1L FANCI NDE1 SLC7A5P1 SLC35F2 TMEM221 RMI2 NUF2 ESCO2 KIF4A RFC2 TP73 BCAN PPAT AFAP1 PMPCA RUVBL1 E2F7 NF2
